# Motor stereotypy

Organism: Homo sapiens
Source: Human Phenotype Ontology gene annotations

Use of the same abnormal action in response to certain triggers or at random. They may be used as a way to regulate one's internal state but must otherwise have no apparent functional purpose.

Genes with this phenotype in their diseases (209):
- SLC9A6: Christianson syndrome (ORPHA:85278, frequent)
- DEAF1: intellectual disability-epilepsy-extrapyramidal syndrome (OMIM:617171, 3/3)
- TAOK1: developmental delay with or without intellectual impairment or behavioral abnormalities (OMIM:619575, 1/20)
- AP4E1: Severe intellectual disability and progressive spastic paraplegia (ORPHA:280763, occasional)
- CEP85L: Posterior-predominant lissencephaly-broad flat pons and medulla-midline crossing defects syndrome (ORPHA:572013, occasional)
- RBL2: Brunet-Wagner neurodevelopmental syndrome (OMIM:619690, 2/2)
- VCP (valosin containing protein): Behavioral variant of frontotemporal dementia (ORPHA:275864, very frequent)
- WBP4: NEURODEVELOPMENTAL DISORDER WITH HYPOTONIA, FEEDING DIFFICULTIES, FACIAL DYSMORPHISM, AND BRAIN ABNORMALITIES (OMIM:620852, 3/7)
- NAPB: developmental and epileptic encephalopathy 107 (OMIM:620033, 1/1)
- KCNN2: neurodevelopmental disorder with or without variable movement or behavioral abnormalities (OMIM:619725, 1/10)
- SATB1: KOHLSCHUTTER-TONZ SYNDROME-LIKE (OMIM:619229, 7/25)
- HNRNPR: neurodevelopmental disorder with dysmorphic facies and skeletal and brain abnormalities (OMIM:620073, 3/4)
- TTI2: intellectual developmental disorder, autosomal recessive 39 (OMIM:615541, 3/3); Severe intellectual disability-short stature-behavioral abnormalities-facial dysmorphism syndrome (ORPHA:391307, frequent)
- ELFN1: Dursun-Ozgul neurodevelopmental syndrome (OMIM:621344, 2/2)
- RHOBTB2: developmental and epileptic encephalopathy, 64 (OMIM:618004, 3/10)
- TM2D3 (TM2 domain containing 3): neurocardiorenal malformation syndrome (OMIM:621379, 1/1)
- SQSTM1 (sequestosome 1): Behavioral variant of frontotemporal dementia (ORPHA:275864, very frequent)
- DEPDC5: Sleep-related hypermotor epilepsy (ORPHA:98784, frequent)
- NIPBL: Cornelia de Lange syndrome 1 (OMIM:122470, 2/2)
- PPP2R5D: Houge-Janssens syndrome type 1 (ORPHA:457279, frequent)
- CABP4: Sleep-related hypermotor epilepsy (ORPHA:98784, frequent)
- RNU4-2: neurodevelopmental disorder with hypotonia, brain anomalies, distinctive facies, and absent language (OMIM:620851, 11/16)
- RAB11B: neurodevelopmental disorder with ataxic gait, absent speech, and decreased cortical white matter (OMIM:617807, 2/5)
- SLC6A8: creatine transporter deficiency (OMIM:300352)
- MADD: neurodevelopmental disorder with dysmorphic facies, impaired speech, and hypotonia (OMIM:619005, 1/5)
- NLGN4X (neuroligin 4 X-linked): autism (OMIM:209850); autism, susceptibility to, X-linked 2 (OMIM:300495)
- ATP9A: neurodevelopmental disorder with poor growth and behavioral abnormalities (OMIM:620242, 1/1)
- CIC: intellectual developmental disorder, autosomal dominant 45 (OMIM:617600, 1/5)
- SPEN: 1p36 deletion syndrome (ORPHA:1606, frequent); Radio-Tartaglia syndrome (OMIM:619312, 13/28)
- EXT2: seizures-scoliosis-macrocephaly syndrome (OMIM:616682)
- MAPT: Pick disease (OMIM:172700); Behavioral variant of frontotemporal dementia (ORPHA:275864, very frequent)
- UBAP2L: neurodevelopmental disorder with impaired language, behavioral abnormalities, and dysmorphic facies (OMIM:620494, 6/18)
- MYT1L (myelin transcription factor 1 like): MYT1L-related developmental delay-intellectual disability-obesity syndrome (ORPHA:647799, frequent)
- SMC1A: developmental and epileptic encephalopathy, 85, with or without midline brain defects (OMIM:301044, 1/1)
- RTTN: Microcephalic cortical malformations-short stature due to RTTN deficiency (ORPHA:468631, occasional)
- GABRD: 1p36 deletion syndrome (ORPHA:1606, frequent)
- SPTBN1 (spectrin beta, non-erythrocytic 1): developmental delay, impaired speech, and behavioral abnormalities (OMIM:619475, 1/29)
- KDM2B: neurodevelopmental disorder with congenital cardiac defects and variable renal and ocular abnormalities (OMIM:621474, 1/1)
- PRODH (proline dehydrogenase 1): hyperprolinemia type 1 (OMIM:239500)
- AFG2A: Microcephaly-intellectual disability-sensorineural hearing loss-epilepsy-abnormal muscle tone syndrome (ORPHA:457351, very rare)
- BCORL1: Shukla-Vernon syndrome (OMIM:301029, 2/5)
- UBR5: neurodevelopmental disorder with speech delay and behavioral abnormalities (OMIM:621372, 1/1)
- SHMT2: neurodevelopmental disorder with cardiomyopathy, spasticity, and brain abnormalities (OMIM:619121, 1/4)
- PUF60 (poly(U) binding splicing factor 60): Intellectual disability-cardiac anomalies-short stature-joint laxity syndrome (ORPHA:508498, occasional)
- DDX6: intellectual developmental disorder with impaired language and dysmorphic facies (OMIM:618653, 1/4)
- PPFIA3: PPFIA3-related neurodevelopmental disorder (OMIM:621122, 1/4)
- SNRPN: autism (OMIM:209850); Prader-Willi syndrome due to translocation (ORPHA:177907, occasional)
- TRIO: intellectual developmental disorder, autosomal dominant 63, with macrocephaly (OMIM:618825, 4/9); intellectual developmental disorder, autosomal dominant 44, with microcephaly (OMIM:617061, 2/13); Micrognathia-recurrent infections-behavioral abnormalities-mild intellectual disability syndrome (ORPHA:476126, occasional)
- KAT5: neurodevelopmental disorder with dysmorphic facies, sleep disturbance, and brain abnormalities (OMIM:619103, 1/3)
- MBD5: 2q23.1 microdeletion syndrome (ORPHA:228402, very frequent)
- CHD3: Snijders Blok-Campeau syndrome (OMIM:618205, 2/35)
- TMEM106B: Behavioral variant of frontotemporal dementia (ORPHA:275864, very frequent)
- TBX1: 22q11.2 duplication syndrome (ORPHA:1727, occasional)
- DYRK1A: Intellectual disability syndrome due to a DYRK1A point mutation (ORPHA:464311, frequent); DYRK1A-related intellectual disability syndrome (OMIM:614104, 8/10)
- MACF1: Posterior-predominant lissencephaly-broad flat pons and medulla-midline crossing defects syndrome (ORPHA:572013, occasional)
- CDKL5: developmental and epileptic encephalopathy, 2 (OMIM:300672, 3/5)
- CHRNA2: Sleep-related hypermotor epilepsy (ORPHA:98784, frequent)
- CLCN3: neurodevelopmental disorder with hypotonia and brain abnormalities (OMIM:619512, 1/9)
- AP4B1: Severe intellectual disability and progressive spastic paraplegia (ORPHA:280763, occasional)
- GJA8: chromosome 1q21.1 deletion syndrome (OMIM:612474, 2/21)
- DOCK7: Early-onset epileptic encephalopathy-cortical blindness-intellectual disability-facial dysmorphism syndrome (ORPHA:411986, occasional)
- ATXN7L3: Harel-Tora neurodevelopmental syndrome (OMIM:621377, 1/1)
- CAMTA1: cerebellar dysfunction with variable cognitive and behavioral abnormalities (OMIM:614756, 2/11)
- PSEN1: Pick disease (OMIM:172700); Behavioral variant of frontotemporal dementia (ORPHA:275864, very frequent)
- KCNAB2: 1p36 deletion syndrome (ORPHA:1606, frequent)
- FOXG1: FOXG1 disorder (OMIM:613454, 9/12); FOXG1 syndrome due to 14q12 microdeletion (ORPHA:261144, very frequent)
- KYNU (kynureninase): Hydroxykynureninuria (ORPHA:79155, frequent)
- AFF3: KINSSHIP syndrome (OMIM:619297, 1/18)
- NSD2: Wolf-Hirschhorn syndrome (OMIM:194190, frequent); Rauch-Steindl syndrome (OMIM:619695, 1/1)
- DPF2: Coffin-Siris syndrome 7 (OMIM:618027, 2/8)
- FLCN: Potocki-Lupski syndrome (OMIM:610883)
- ELP2: intellectual developmental disorder, autosomal recessive 58 (OMIM:617270, 2/2)
- NEXMIF: X-linked intellectual disability, Cantagrel type (OMIM:300912, 4/8); X-linked intellectual disability, Cantagrel type (ORPHA:85277, very frequent)
- CREBBP: Rubinstein-Taybi syndrome due to 16p13.3 microdeletion (ORPHA:353281, frequent); Rubinstein-Taybi syndrome due to CREBBP mutations (ORPHA:353277, frequent)
- KCNT1: Sleep-related hypermotor epilepsy (ORPHA:98784, frequent)
- NDP: Norrie disease (ORPHA:649, frequent)
- GRIA2: neurodevelopmental disorder with language impairment and behavioral abnormalities (OMIM:618917, 2/22)
- PRDM16: 1p36 deletion syndrome (ORPHA:1606, frequent)
- WHCR: Wolf-Hirschhorn syndrome (OMIM:194190, frequent)
- FBXW11 (F-box and WD repeat domain containing 11): neurodevelopmental, jaw, eye, and digital syndrome (OMIM:618914, 1/6)
- DPYSL5: Ritscher-Schinzel syndrome 4 (OMIM:619435, 2/8)
- CHAMP1: neurodevelopmental disorder with hypotonia, impaired language, and dysmorphic features (OMIM:616579, 3/5)
- TRAPPC6B: neurodevelopmental disorder with microcephaly, epilepsy, and brain atrophy (OMIM:617862, 6/6)
- TRA2B: Ramond-Elliott neurodevelopmental syndrome (OMIM:621421, 2/12)
- HUWE1: intellectual developmental disorder, X-linked, syndromic, Turner type (OMIM:309590, 8/17)
- PGAP1: intellectual disability, autosomal recessive 42 (OMIM:615802, 2/2)
- AP4S1 (adaptor related protein complex 4 subunit sigma 1): Severe intellectual disability and progressive spastic paraplegia (ORPHA:280763, occasional)
- CRH: Sleep-related hypermotor epilepsy (ORPHA:98784, frequent)
- PPP2R5C (protein phosphatase 2 regulatory subunit B'gamma): Houge-Janssens syndrome 4 (OMIM:621185, 1/1)
- PRKCZ: 1p36 deletion syndrome (ORPHA:1606, frequent)
- HDAC4: 2q37 microdeletion syndrome (ORPHA:1001, occasional); 2q37 microdeletion syndrome (OMIM:600430, 3/3)
- ATRX: alpha-thalassemia/impaired intellectual development syndrome, X-linked (OMIM:301040, 1/1)
- HTT: Lopes-Maciel-Rodan syndrome (OMIM:617435, 1/1)
- TFE3: intellectual developmental disorder, X-linked, syndromic, with pigmentary mosaicism and coarse facies (OMIM:301066, 2/2)
- TARDBP: amyotrophic lateral sclerosis type 10 (OMIM:612069)
- NAA60: basal ganglia calcification, idiopathic, 9, autosomal recessive (OMIM:620786, 1/10)
- KAT6A: autosomal dominant intellectual disability-craniofacial anomalies-cardiac defects syndrome (OMIM:616268, 4/5)
- ASH1L: intellectual developmental disorder, autosomal dominant 52 (OMIM:617796, 1/1)
- MECP2: Rett syndrome (ORPHA:778, very frequent); autistic disorder (OMIM:300496); intellectual developmental disorder, X-linked, syndromic, Lubs type (OMIM:300260, 11/17)
- PPP2CA: Houge-Janssens syndrome 3 (OMIM:618354, 1/16)
- POLA1 (DNA polymerase alpha 1, catalytic subunit): X-linked intellectual disability, van Esch type (OMIM:301030, 1/9)
- KLHL20: neurodevelopmental disorder with early-onset seizures, facial dysmorphism, and behavioral abnormalities (OMIM:621390, 2/2)
- TBR1: intellectual developmental disorder with autism and speech delay (OMIM:606053)
- WDR26: Intellectual disability-seizures-abnormal gait-facial dysmorphism syndrome (ORPHA:513456, occasional)
- MMP23B: 1p36 deletion syndrome (ORPHA:1606, frequent)
- PDE2A: intellectual developmental disorder with paroxysmal dyskinesia or seizures (OMIM:619150, 2/2)
- PACS2: developmental and epileptic encephalopathy, 66 (OMIM:618067, 6/14)
- MSL2: Karayol-Borroto-Haghshenas neurodevelopmental syndrome (OMIM:620985, 1/1)
- SLC6A11: Proximal 3p25.3 microdeletion syndrome (ORPHA:435638, frequent)
- NTRK2: obesity, hyperphagia, and developmental delay (OMIM:613886, 1/1); developmental and epileptic encephalopathy, 58 (OMIM:617830, 1/4)
- TRIM8: focal segmental glomerulosclerosis and neurodevelopmental syndrome (OMIM:619428, 1/5)
- LARP7: Alazami syndrome (ORPHA:319671, frequent)
- ADNP: ADNP-related multiple congenital anomalies - intellectual disability - autism spectrum disorder (OMIM:615873, 2/10)
- GRN (granulin precursor): Behavioral variant of frontotemporal dementia (ORPHA:275864, very frequent)
- TREM2: Behavioral variant of frontotemporal dementia (ORPHA:275864, very frequent)
- VARS1: neurodevelopmental disorder with microcephaly, seizures, and cortical atrophy (OMIM:617802, 1/2)
- POGZ: White-Sutton syndrome (ORPHA:468678, occasional); intellectual disability-microcephaly-strabismus-behavioral abnormalities syndrome (OMIM:616364, 4/25)
- ZSCAN10: otofacial neurodevelopmental syndrome (OMIM:620910, 1/7)
- KMT2A: Wiedemann-Steiner syndrome (ORPHA:319182, frequent)
- THOC2: X-linked intellectual disability-short stature-overweight syndrome (ORPHA:457240, occasional)
- EP300 (EP300 lysine acetyltransferase): Rubinstein-Taybi syndrome due to EP300 haploinsufficiency (ORPHA:353284, frequent)
- KPTN: macrocephaly-developmental delay syndrome (OMIM:615637, 6/11); Macrocephaly-developmental delay syndrome (ORPHA:397612, frequent)
- UBE4B: 1p36 deletion syndrome (ORPHA:1606, frequent)
- RNU5B-1: neurodevelopmental disorder with seizures and joint laxity (OMIM:621302, 2/8)
- ZNF526: Dentici-Novelli neurodevelopmental syndrome (OMIM:619877, 1/3)
- TCF4: Pitt-Hopkins syndrome (OMIM:610954, 4/4)
- OPHN1: intellectual developmental disorder, X-linked, syndromic, Billuart type (OMIM:300486, 1/5)
- RFX7: intellectual developmental disorder, autosomal dominant 71, with behavioral abnormalities (OMIM:620330, 1/11)
- NAA10 (N-alpha-acetyltransferase 10, NatA catalytic subunit): Ogden syndrome (OMIM:300855)
- SKI: 1p36 deletion syndrome (ORPHA:1606, frequent)
- LUZP1: 1p36 deletion syndrome (ORPHA:1606, frequent)
- KICS2: autosomal recessive intellectual developmental disorder 83 (OMIM:621100, 1/2)
- CHRNA4 (cholinergic receptor nicotinic alpha 4 subunit): Sleep-related hypermotor epilepsy (ORPHA:98784, frequent)
- TMEM222: neurodevelopmental disorder with motor and speech delay and behavioral abnormalities (OMIM:619470, 4/17)
- EHMT1: Kleefstra syndrome 1 (OMIM:610253, 18/114)
- AUTS2: Autism spectrum disorder due to AUTS2 deficiency (ORPHA:352490, frequent)
- GABBR1: neurodevelopmental disorder with language delay and variable cognitive abnormalities (OMIM:620502, 2/4)
- ZBTB20 (zinc finger and BTB domain containing 20): Primrose syndrome (OMIM:259050, 5/14)
- NPC2: Niemann-Pick disease, type C2 (OMIM:607625)
- ADGRL1: developmental delay, behavioral abnormalities, and neuropsychiatric disorders (OMIM:620065, 2/8)
- TKT (transketolase): Transketolase deficiency (ORPHA:488618, occasional); transketolase deficiency (OMIM:617044, 1/5)
- SH2B1: Proximal 16p11.2 microdeletion syndrome (ORPHA:261197, occasional)
- EBF3: hypotonia, ataxia, and delayed development syndrome (OMIM:617330, 2/3)
- CHMP2B: frontotemporal dementia and/or amyotrophic lateral sclerosis 7 (OMIM:600795); Behavioral variant of frontotemporal dementia (ORPHA:275864, very frequent)
- TMEM67: Joubert syndrome 6 (OMIM:610688, 1/2)
- RAI1: Smith-Magenis syndrome (ORPHA:819, very frequent); Smith-Magenis syndrome (OMIM:182290, frequent); Potocki-Lupski syndrome (OMIM:610883)
- RNU2-2: developmental and epileptic encephalopathy 119 (OMIM:621304, 11/13)
- FGFRL1 (fibroblast growth factor receptor like 1): Wolf-Hirschhorn syndrome (OMIM:194190, frequent)
- EXTL3: Skeletal dysplasia-T-cell immunodeficiency-developmental delay syndrome (ORPHA:508533, occasional)
- TCEAL1: neurodevelopmental disorder with gait disturbance, dysmorphic facies, and behavioral abnormalities, X-linked (OMIM:301094, 5/5)
- FOXP1: intellectual disability-severe speech delay-mild dysmorphism syndrome (OMIM:613670, 2/2)
- TBCD: Early-onset progressive diffuse brain atrophy-microcephaly-muscle weakness-optic atrophy syndrome (ORPHA:496641, very rare)
- NAGS: Hyperammonemia due to N-acetylglutamate synthase deficiency (ORPHA:927, very rare)
- CERT1: intellectual disability, autosomal dominant 34 (OMIM:616351, 1/3)
- SOX5: Developmental and speech delay due to SOX5 deficiency (ORPHA:313892, occasional)
- RERE: 1p36 deletion syndrome (ORPHA:1606, frequent)
- CHRNB2: Sleep-related hypermotor epilepsy (ORPHA:98784, frequent)
- KIF5C: complex cortical dysplasia with other brain malformations 2 (OMIM:615282, 1/1)
- PDPN: 1p36 deletion syndrome (ORPHA:1606, frequent)
- RAB39B: intellectual developmental disorder, X-linked 72 (OMIM:300271)
- MARK2: autosomal dominant intellectual developmental disorder 76 (OMIM:621285, 1/1)
- ARPC4: developmental delay, language impairment, and ocular abnormalities (OMIM:620141, 1/7)
- CPLX1: Wolf-Hirschhorn syndrome (OMIM:194190, frequent)
- HNRNPH2: intellectual developmental disorder, X-linked, syndromic, Bain type (OMIM:300986, 1/6)
- NLGN3: autism, susceptibility to, X-linked 1 (OMIM:300425); autism (OMIM:209850)
- NAA15: intellectual developmental disorder, autosomal dominant 50, with behavioral abnormalities (OMIM:617787, 1/32)
- ASPNAT: N-acetylaspartate deficiency (OMIM:614063)
- OCRL: oculocerebrorenal syndrome (OMIM:309000); Oculocerebrorenal syndrome of Lowe (ORPHA:534, very frequent)
- RAC1: intellectual developmental disorder, autosomal dominant 48 (OMIM:617751, 2/7); Microcephaly-corpus callosum and cerebellar vermis hypoplasia-facial dysmorphism-intellectual disability syndrome (ORPHA:500159, frequent)
- SLC1A4: Spastic tetraplegia-thin corpus callosum-progressive postnatal microcephaly syndrome (ORPHA:447997, occasional)
- LETM1: Wolf-Hirschhorn syndrome (OMIM:194190, frequent)
- NTNG2: neurodevelopmental disorder with behavioral abnormalities, absent speech, and hypotonia (OMIM:618718)
- SCN1A: developmental and epileptic encephalopathy 6B (OMIM:619317, 1/9)
- GRIK2: neurodevelopmental disorder with impaired language and ataxia and with or without seizures (OMIM:619580, 1/1)
- AGO1: neurodevelopmental disorder with language delay and behavioral abnormalities, with or without seizures (OMIM:620292, 1/1)
- DLL1: neurodevelopmental disorder with nonspecific brain abnormalities and with or without seizures (OMIM:618709, 4/14)
- SYT1: infantile hypotonia-oculomotor anomalies-hyperkinetic movements-developmental delay syndrome (OMIM:618218, 4/11); Infantile hypotonia-oculomotor anomalies-hyperkinetic movements-developmental delay syndrome (ORPHA:522077, frequent)
- SMARCA2: blepharophimosis-impaired intellectual development syndrome (OMIM:619293, 1/13)
- HSPG2: 1p36 deletion syndrome (ORPHA:1606, frequent)
- FBXO28: developmental and epileptic encephalopathy 100 (OMIM:619777, 2/9)
- SHANK3: Phelan-McDermid syndrome (OMIM:606232, frequent)
- TBC1D23: pontocerebellar hypoplasia, type 11 (OMIM:617695, 4/4)
- TUBB3: Cortical dysgenesis with pontocerebellar hypoplasia due to TUBB3 mutation (ORPHA:300570, occasional)
- BICRA: Coffin-Siris syndrome 12 (OMIM:619325, 2/12)
- TCF20: developmental delay with variable intellectual impairment and behavioral abnormalities (OMIM:618430, 1/2)
- CASZ1: 1p36 deletion syndrome (ORPHA:1606, frequent)
- TANC2: intellectual developmental disorder with autistic features and language delay, with or without seizures (OMIM:618906, 13/19)
- ZEB2: Mowat-Wilson syndrome due to a ZEB2 point mutation (ORPHA:261552, frequent); Mowat-Wilson syndrome due to monosomy 2q22 (ORPHA:261537, frequent)
- ALKBH8 (alkB homolog 8, tRNA methyltransferase): intellectual developmental disorder, autosomal recessive 71 (OMIM:618504, 1/6)
- GJA5: chromosome 1q21.1 deletion syndrome (OMIM:612474, 2/21)
- CNTNAP2: cortical dysplasia-focal epilepsy syndrome (OMIM:610042, 9/16)
- SLC6A1: Proximal 3p25.3 microdeletion syndrome (ORPHA:435638, frequent)
- ZMYM2: neurodevelopmental-craniofacial syndrome with variable renal and cardiac abnormalities (OMIM:619522, 2/19)
- ASXL3: Bainbridge-Ropers syndrome (OMIM:615485, 1/1)
- AP4M1: Severe intellectual disability and progressive spastic paraplegia (ORPHA:280763, occasional)
- WDR4: Galloway-Mowat syndrome 6 (OMIM:618347, 2/2)
- UGGT1: Congenital disorder of glycosylation, type IICC (OMIM:621381, 2/2)
- MEF2C: 5q14.3 microdeletion syndrome (ORPHA:228384, frequent); neurodevelopmental disorder with hypotonia, stereotypic hand movements, and impaired language (OMIM:613443, 3/6)
- MGAT2: MGAT2-congenital disorder of glycosylation (OMIM:212066, 11/13)
- EEF1A2: autosomal dominant intellectual developmental disorder 38 (OMIM:616393, 1/2)
- GRIN1: Bilateral generalized polymicrogyria (ORPHA:208447, frequent); neurodevelopmental disorder with or without hyperkinetic movements and seizures, autosomal recessive (OMIM:617820, 1/2)
- CTCF: CTCF-related neurodevelopmental disorder (OMIM:615502, 2/46)
- NARS1: neurodevelopmental disorder with microcephaly, impaired language, epilepsy, and gait abnormalities (OMIM:619092, 2/8)
- SIK1: developmental and epileptic encephalopathy, 30 (OMIM:616341, 4/4)
- CTBP1: Wolf-Hirschhorn syndrome (OMIM:194190, frequent)
- PUS7: intellectual developmental disorder with abnormal behavior, microcephaly, and short stature (OMIM:618342, 1/3)
- NACC1: neurodevelopmental disorder with epilepsy, cataracts, feeding difficulties, and delayed brain myelination (OMIM:617393, 6/7)
- ARID2: Coffin-Siris syndrome 6 (OMIM:617808)
- CHD1: Pilarowski-Bjornsson syndrome (OMIM:617682, 3/5); Intellectual disability-autism-speech apraxia-craniofacial dysmorphism syndrome (ORPHA:529965, occasional)

Further genes annotated to more specific terms (108):
AIPL1, CDK19, PGAP3, BRAF, ANK3, CRX, PRPH2, LMNB1, IQSEC2, CASK, NAA20, CACNA2D1, ZBTB18, CELF2, ZFX, AFF2, CACNA1B, OTX2, CACNA1H, LGI1, H4C5, GUCY2D, CRB1, USP45, CCNK,
PIGF, IKZF2, NAV3, SPOUT1, ALMS1, KIF15, HECW2, KCNB1, HERC2, DHX30, GDF6, GNB2, TAF4, PUM1, YME1L1, TUBB4B, TPR, TRAPPC9, SVBP, OCA2, JRK, ZSWIM6, MAP2K2, GLYCTK, FEM1B,
AHDC1, IMPDH1, MAPK1, SPATA7, CHD8, YWHAZ, PTRHD1, KMT5B, EIF4A2, CUX2, NMNAT1, FDXR, HIVEP2, DPAGT1, KRAS, CSNK2A1, WDR83OS, KCNJ13, DHPS, WSB2, RPGRIP1, PCYT1A, IFT140, GABBR2, PDZD8,
GABRA1, GABRB3, GRIN2A, DDC, NOVA2, MAP2K1, VAMP2, ATG7, LRAT, SLC4A10, VPS13A, UBE3A, TULP1, CAMK2B, GABRG2, CRELD1, IQCB1, KDM6B, PRKAR1B, GNAI1, SYNGAP1, NTNG1, ITPR1, FMR1, RD3,
HNRNPK, BCL11A, RPE65, JKAMP, AP1S2, LCA5, RDH12, CEP290

Identifier: HP:0000733
Synonyms: Abnormal repetitive mannerism; Repetitive behavior; repetitive behaviour; Repetitive behaviour Stereotypic behaviour; Repetitive movements; Repetitive, stereotypic behavior
Parent terms: is a Restricted or repetitive behaviors or interests; is a Echophenomenon
Child terms with annotated genes: Punding (5); Stereotypic movements of face and head (100); Stereotypic upper-extremity movements (69); Stereotypic whole-body movements (13)
